# GO0045840 positive regulation of mitosis

Organism: Homo sapiens
Source: miEAA, miRWalk GO mature

microRNAs (51):
hsa-miR-155-5p, hsa-miR-222-3p, hsa-miR-193a-3p, hsa-miR-877-5p, hsa-miR-203a-3p, hsa-miR-130a-3p, hsa-miR-142-3p, hsa-miR-215-5p, hsa-miR-152-3p, hsa-let-7e-5p, hsa-let-7d, hsa-miR-335-5p, hsa-let-7a-5p, hsa-miR-34c-5p, hsa-miR-224-5p, hsa-miR-146b-3p, hsa-miR-23b-3p, hsa-miR-340-5p, hsa-miR-199a-5p, hsa-miR-16-5p, hsa-miR-320a-3p, hsa-miR-204-5p, hsa-miR-615-5p, hsa-miR-92a-3p, hsa-miR-191-5p,
hsa-miR-26b-5p, hsa-miR-449b-5p, hsa-miR-1303, hsa-miR-34b-3p, hsa-miR-34a-5p, hsa-miR-34b-5p, hsa-miR-760, hsa-miR-199a-3p, hsa-miR-124-3p, hsa-miR-192-5p, hsa-miR-125b-5p, hsa-miR-19a-3p, hsa-miR-449a, hsa-miR-346, hsa-miR-150-5p, hsa-miR-27a-3p, hsa-miR-31-5p, hsa-miR-1-3p, hsa-miR-93-5p, hsa-miR-133b, hsa-miR-562, hsa-miR-206, hsa-let-7b-5p, hsa-miR-30a-5p, hsa-miR-21-5p,
hsa-miR-375-3p
